Organism: Mus musculus
Source: Gene Ontology annotations
Aspect: biological process
Evidence codes: IEA electronic annotation; ISO sequence orthology; ISS sequence or structural similarity

Genes annotated directly (3):
- Tpr (translocated promoter region, nuclear basket protein): involved in, ISS; ISO
- Kpnb1 (karyopherin subunit beta 1): involved in, IEA; ISO
- Snupn (snurportin 1): involved in, ISS; IEA; ISO

Further genes annotated to more specific terms (3):
1700009N14Rik Ran Rasl2-9

GO term: RNA import into nucleus
The import of RNA from the cytoplasm to the nucleus.
Identifier: GO:0006404
Synonyms: RNA import into cell nucleus; RNA transport from cytoplasm to nucleus; RNA-nucleus import
Parent terms: is a RNA transport; is a import into nucleus
Child terms with annotated genes: snRNA import into nucleus (4)
